regulation of mitotic cell cycle (GO:0007346)
Homo sapiens, miEAA, GO Annotations indirect mature

microRNAs (1140):
hsa-let-7a-2-3p, hsa-let-7a-3p, hsa-let-7a-5p, hsa-let-7b-3p, hsa-let-7b-5p, hsa-let-7c-3p, hsa-let-7c-5p, hsa-let-7e-5p, hsa-let-7f-1-3p, hsa-let-7f-2-3p, hsa-let-7f-5p, hsa-let-7g-3p, hsa-miR-1-3p, hsa-miR-100-3p, hsa-miR-100-5p, hsa-miR-101-3p, hsa-miR-103a-3p, hsa-miR-105-5p, hsa-miR-106a-5p, hsa-miR-106b-5p, hsa-miR-10a-3p, hsa-miR-10a-5p, hsa-miR-10b-3p, hsa-miR-10b-5p, hsa-miR-1178-5p,
hsa-miR-1180-5p, hsa-miR-1182, hsa-miR-1185-1-3p, hsa-miR-1185-2-3p, hsa-miR-1200, hsa-miR-1207-5p, hsa-miR-122-3p, hsa-miR-122-5p, hsa-miR-1224-3p, hsa-miR-1226-3p, hsa-miR-1226-5p, hsa-miR-1227-3p, hsa-miR-1227-5p, hsa-miR-1228-3p, hsa-miR-1229-3p, hsa-miR-122b-5p, hsa-miR-1233-5p, hsa-miR-1236-3p, hsa-miR-1237-3p, hsa-miR-1237-5p, hsa-miR-124-3p, hsa-miR-1245b-3p, hsa-miR-1245b-5p, hsa-miR-1246, hsa-miR-1248,
hsa-miR-1249-5p, hsa-miR-1252-3p, hsa-miR-1252-5p, hsa-miR-1253, hsa-miR-1255a, hsa-miR-1255b-5p, hsa-miR-1257, hsa-miR-1258, hsa-miR-125a-3p, hsa-miR-125a-5p, hsa-miR-125b-2-3p, hsa-miR-125b-5p, hsa-miR-126-3p, hsa-miR-126-5p, hsa-miR-1260a, hsa-miR-1260b, hsa-miR-1262, hsa-miR-1264, hsa-miR-1265, hsa-miR-1266-3p, hsa-miR-1266-5p, hsa-miR-1270, hsa-miR-1271-3p, hsa-miR-1273c, hsa-miR-1273h-5p,
hsa-miR-128-1-5p, hsa-miR-128-2-5p, hsa-miR-128-3p, hsa-miR-1281, hsa-miR-1283, hsa-miR-1289, hsa-miR-129-5p, hsa-miR-1292-3p, hsa-miR-1293, hsa-miR-1295b-3p, hsa-miR-1296-3p, hsa-miR-1296-5p, hsa-miR-1297, hsa-miR-1301-3p, hsa-miR-1302, hsa-miR-1303, hsa-miR-1304-3p, hsa-miR-1304-5p, hsa-miR-1307-3p, hsa-miR-130a-3p, hsa-miR-130a-5p, hsa-miR-130b-3p, hsa-miR-132-3p, hsa-miR-1321, hsa-miR-1322,
hsa-miR-133b, hsa-miR-1343-3p, hsa-miR-1343-5p, hsa-miR-136-3p, hsa-miR-138-5p, hsa-miR-140-3p, hsa-miR-141-3p, hsa-miR-142-3p, hsa-miR-142-5p, hsa-miR-143-3p, hsa-miR-144-3p, hsa-miR-145-3p, hsa-miR-148a-3p, hsa-miR-148a-5p, hsa-miR-148b-3p, hsa-miR-149-3p, hsa-miR-149-5p, hsa-miR-150-5p, hsa-miR-151a-3p, hsa-miR-152-3p, hsa-miR-152-5p, hsa-miR-155-3p, hsa-miR-155-5p, hsa-miR-15a-5p, hsa-miR-15b-5p,
hsa-miR-16-1-3p, hsa-miR-16-5p, hsa-miR-17-5p, hsa-miR-181a-5p, hsa-miR-181b-5p, hsa-miR-181c-5p, hsa-miR-181d-5p, hsa-miR-182-3p, hsa-miR-182-5p, hsa-miR-1825, hsa-miR-1827, hsa-miR-183-3p, hsa-miR-183-5p, hsa-miR-185-3p, hsa-miR-186-3p, hsa-miR-186-5p, hsa-miR-187-5p, hsa-miR-188-3p, hsa-miR-188-5p, hsa-miR-18a-3p, hsa-miR-18a-5p, hsa-miR-190a-3p, hsa-miR-191-5p, hsa-miR-1910-3p, hsa-miR-1914-3p,
hsa-miR-1915-3p, hsa-miR-192-5p, hsa-miR-193a-5p, hsa-miR-193b-3p, hsa-miR-194-3p, hsa-miR-195-5p, hsa-miR-197-3p, hsa-miR-1976, hsa-miR-198, hsa-miR-199a-5p, hsa-miR-199b-5p, hsa-miR-19a-3p, hsa-miR-19b-3p, hsa-miR-200a-5p, hsa-miR-200b-5p, hsa-miR-200c-3p, hsa-miR-200c-5p, hsa-miR-203a-3p, hsa-miR-203a-5p, hsa-miR-203b-3p, hsa-miR-204-5p, hsa-miR-205-5p, hsa-miR-2053, hsa-miR-20a-3p, hsa-miR-20a-5p,
hsa-miR-20b-3p, hsa-miR-20b-5p, hsa-miR-21-5p, hsa-miR-210-3p, hsa-miR-211-3p, hsa-miR-211-5p, hsa-miR-2113, hsa-miR-2114-5p, hsa-miR-2115-5p, hsa-miR-2117, hsa-miR-212-3p, hsa-miR-214-3p, hsa-miR-214-5p, hsa-miR-215-5p, hsa-miR-216a-5p, hsa-miR-216b-3p, hsa-miR-217-5p, hsa-miR-218-2-3p, hsa-miR-218-5p, hsa-miR-219a-5p, hsa-miR-219b-3p, hsa-miR-22-3p, hsa-miR-221-3p, hsa-miR-222-3p, hsa-miR-223-3p,
hsa-miR-223-5p, hsa-miR-224-3p, hsa-miR-2276-3p, hsa-miR-2392, hsa-miR-23a-3p, hsa-miR-23a-5p, hsa-miR-23b-3p, hsa-miR-23b-5p, hsa-miR-23c, hsa-miR-24-3p, hsa-miR-2467-3p, hsa-miR-2467-5p, hsa-miR-25-5p, hsa-miR-2682-3p, hsa-miR-26a-5p, hsa-miR-26b-3p, hsa-miR-26b-5p, hsa-miR-27a-3p, hsa-miR-27a-5p, hsa-miR-27b-3p, hsa-miR-28-5p, hsa-miR-2861, hsa-miR-296-3p, hsa-miR-296-5p, hsa-miR-297,
hsa-miR-29a-3p, hsa-miR-29b-2-5p, hsa-miR-29b-3p, hsa-miR-29c-3p, hsa-miR-300, hsa-miR-301a-3p, hsa-miR-301b-3p, hsa-miR-302a-3p, hsa-miR-302a-5p, hsa-miR-302b-3p, hsa-miR-302c-3p, hsa-miR-302d-3p, hsa-miR-302e, hsa-miR-302f, hsa-miR-3074-3p, hsa-miR-3074-5p, hsa-miR-30a-3p, hsa-miR-30a-5p, hsa-miR-30b-3p, hsa-miR-30b-5p, hsa-miR-30c-1-3p, hsa-miR-30c-2-3p, hsa-miR-30c-5p, hsa-miR-30d-3p, hsa-miR-30d-5p,
hsa-miR-30e-3p, hsa-miR-30e-5p, hsa-miR-31-5p, hsa-miR-3116, hsa-miR-3119, hsa-miR-3120-3p, hsa-miR-3122, hsa-miR-3125, hsa-miR-3126-3p, hsa-miR-3128, hsa-miR-3133, hsa-miR-3135b, hsa-miR-3136-5p, hsa-miR-3137, hsa-miR-3140-5p, hsa-miR-3142, hsa-miR-3145-5p, hsa-miR-3148, hsa-miR-3149, hsa-miR-3150a-5p, hsa-miR-3150b-3p, hsa-miR-3150b-5p, hsa-miR-3151-5p, hsa-miR-3152-3p, hsa-miR-3154,
hsa-miR-3155a, hsa-miR-3155b, hsa-miR-3156-3p, hsa-miR-3157-5p, hsa-miR-3160-3p, hsa-miR-3163, hsa-miR-3167, hsa-miR-3173-3p, hsa-miR-3174, hsa-miR-3176, hsa-miR-3179, hsa-miR-3180-5p, hsa-miR-3182, hsa-miR-3183, hsa-miR-3184-5p, hsa-miR-3185, hsa-miR-3186-5p, hsa-miR-3187-3p, hsa-miR-3188, hsa-miR-3190-3p, hsa-miR-3190-5p, hsa-miR-3194-3p, hsa-miR-3198, hsa-miR-32-3p, hsa-miR-32-5p,
hsa-miR-3202, hsa-miR-320a-3p, hsa-miR-320b, hsa-miR-320c, hsa-miR-320d, hsa-miR-320e, hsa-miR-323a-5p, hsa-miR-324-3p, hsa-miR-324-5p, hsa-miR-329-3p, hsa-miR-329-5p, hsa-miR-331-3p, hsa-miR-331-5p, hsa-miR-335-3p, hsa-miR-335-5p, hsa-miR-338-3p, hsa-miR-339-5p, hsa-miR-33a-3p, hsa-miR-33a-5p, hsa-miR-340-3p, hsa-miR-340-5p, hsa-miR-342-3p, hsa-miR-345-3p, hsa-miR-34a-3p, hsa-miR-34a-5p,
hsa-miR-34c-5p, hsa-miR-3529-3p, hsa-miR-3605-5p, hsa-miR-3609, hsa-miR-3611, hsa-miR-3612, hsa-miR-3613-3p, hsa-miR-3614-5p, hsa-miR-3616-3p, hsa-miR-3619-5p, hsa-miR-362-3p, hsa-miR-362-5p, hsa-miR-3622a-3p, hsa-miR-3622b-3p, hsa-miR-363-5p, hsa-miR-3652, hsa-miR-365a-3p, hsa-miR-365b-3p, hsa-miR-3662, hsa-miR-3663-3p, hsa-miR-3663-5p, hsa-miR-3664-3p, hsa-miR-3664-5p, hsa-miR-3665, hsa-miR-3666,
hsa-miR-3667-3p, hsa-miR-3668, hsa-miR-3672, hsa-miR-3674, hsa-miR-3675-3p, hsa-miR-3678-3p, hsa-miR-3681-5p, hsa-miR-3683, hsa-miR-3685, hsa-miR-3686, hsa-miR-3688-3p, hsa-miR-3689a-3p, hsa-miR-3689b-3p, hsa-miR-3689c, hsa-miR-3689d, hsa-miR-370-3p, hsa-miR-370-5p, hsa-miR-3714, hsa-miR-371a-5p, hsa-miR-371b-3p, hsa-miR-371b-5p, hsa-miR-372-3p, hsa-miR-372-5p, hsa-miR-373-3p, hsa-miR-373-5p,
hsa-miR-374b-3p, hsa-miR-374c-3p, hsa-miR-376a-3p, hsa-miR-377-3p, hsa-miR-377-5p, hsa-miR-378a-3p, hsa-miR-378a-5p, hsa-miR-380-5p, hsa-miR-381-3p, hsa-miR-382-3p, hsa-miR-383-3p, hsa-miR-384, hsa-miR-3909, hsa-miR-3913-5p, hsa-miR-3916, hsa-miR-3917, hsa-miR-3919, hsa-miR-3920, hsa-miR-3922-3p, hsa-miR-3924, hsa-miR-3925-3p, hsa-miR-3926, hsa-miR-3929, hsa-miR-3934-3p, hsa-miR-3938,
hsa-miR-3939, hsa-miR-3940-5p, hsa-miR-3941, hsa-miR-3942-3p, hsa-miR-3942-5p, hsa-miR-3945, hsa-miR-3975, hsa-miR-3977, hsa-miR-409-3p, hsa-miR-410-3p, hsa-miR-411-5p, hsa-miR-421, hsa-miR-423-5p, hsa-miR-424-5p, hsa-miR-425-5p, hsa-miR-4252, hsa-miR-4257, hsa-miR-4262, hsa-miR-4264, hsa-miR-4265, hsa-miR-4269, hsa-miR-4270, hsa-miR-4271, hsa-miR-4274, hsa-miR-4275,
hsa-miR-4276, hsa-miR-4277, hsa-miR-4278, hsa-miR-4279, hsa-miR-4282, hsa-miR-4283, hsa-miR-4284, hsa-miR-4287, hsa-miR-4290, hsa-miR-4294, hsa-miR-4295, hsa-miR-4296, hsa-miR-4298, hsa-miR-4299, hsa-miR-4300, hsa-miR-4301, hsa-miR-4309, hsa-miR-431-5p, hsa-miR-4310, hsa-miR-4311, hsa-miR-4318, hsa-miR-4319, hsa-miR-4322, hsa-miR-4324, hsa-miR-4325,
hsa-miR-4328, hsa-miR-433-3p, hsa-miR-4423-5p, hsa-miR-4428, hsa-miR-4429, hsa-miR-4430, hsa-miR-4432, hsa-miR-4433b-3p, hsa-miR-4434, hsa-miR-4435, hsa-miR-4436b-3p, hsa-miR-4436b-5p, hsa-miR-4439, hsa-miR-4441, hsa-miR-4443, hsa-miR-4445-5p, hsa-miR-4447, hsa-miR-4452, hsa-miR-4453, hsa-miR-4457, hsa-miR-4463, hsa-miR-4464, hsa-miR-4465, hsa-miR-4468, hsa-miR-4469,
hsa-miR-4470, hsa-miR-4472, hsa-miR-4474-5p, hsa-miR-4477b, hsa-miR-4478, hsa-miR-4481, hsa-miR-4482-3p, hsa-miR-4483, hsa-miR-4485-5p, hsa-miR-4487, hsa-miR-4488, hsa-miR-4489, hsa-miR-4491, hsa-miR-4492, hsa-miR-4494, hsa-miR-4495, hsa-miR-4496, hsa-miR-4498, hsa-miR-449a, hsa-miR-449b-3p, hsa-miR-449b-5p, hsa-miR-4505, hsa-miR-4507, hsa-miR-4509, hsa-miR-450a-1-3p,
hsa-miR-450b-3p, hsa-miR-4511, hsa-miR-4514, hsa-miR-4516, hsa-miR-4517, hsa-miR-4518, hsa-miR-4519, hsa-miR-4524a-3p, hsa-miR-4524a-5p, hsa-miR-4524b-5p, hsa-miR-4525, hsa-miR-4528, hsa-miR-4530, hsa-miR-4531, hsa-miR-4534, hsa-miR-4535, hsa-miR-4536-3p, hsa-miR-4538, hsa-miR-454-3p, hsa-miR-454-5p, hsa-miR-4540, hsa-miR-455-3p, hsa-miR-4632-5p, hsa-miR-4635, hsa-miR-4639-3p,
hsa-miR-4639-5p, hsa-miR-4641, hsa-miR-4645-5p, hsa-miR-4648, hsa-miR-4649-3p, hsa-miR-4652-3p, hsa-miR-4654, hsa-miR-4657, hsa-miR-4660, hsa-miR-4663, hsa-miR-4666a-3p, hsa-miR-4667-3p, hsa-miR-4668-3p, hsa-miR-4668-5p, hsa-miR-4673, hsa-miR-4678, hsa-miR-4683, hsa-miR-4684-5p, hsa-miR-4685-3p, hsa-miR-4685-5p, hsa-miR-4689, hsa-miR-4691-3p, hsa-miR-4692, hsa-miR-4693-5p, hsa-miR-4694-3p,
hsa-miR-4695-3p, hsa-miR-4695-5p, hsa-miR-4696, hsa-miR-4697-5p, hsa-miR-4698, hsa-miR-4701-3p, hsa-miR-4701-5p, hsa-miR-4703-5p, hsa-miR-4707-3p, hsa-miR-4708-3p, hsa-miR-4708-5p, hsa-miR-4709-3p, hsa-miR-4709-5p, hsa-miR-4710, hsa-miR-4711-3p, hsa-miR-4711-5p, hsa-miR-4713-3p, hsa-miR-4715-3p, hsa-miR-4716-3p, hsa-miR-4720-5p, hsa-miR-4721, hsa-miR-4722-3p, hsa-miR-4722-5p, hsa-miR-4723-3p, hsa-miR-4723-5p,
hsa-miR-4725-3p, hsa-miR-4726-3p, hsa-miR-4727-3p, hsa-miR-4728-3p, hsa-miR-4728-5p, hsa-miR-4729, hsa-miR-4731-3p, hsa-miR-4731-5p, hsa-miR-4732-3p, hsa-miR-4732-5p, hsa-miR-4733-5p, hsa-miR-4738-3p, hsa-miR-4739, hsa-miR-4740-3p, hsa-miR-4743-3p, hsa-miR-4744, hsa-miR-4745-5p, hsa-miR-4747-5p, hsa-miR-4748, hsa-miR-4749-3p, hsa-miR-4750-3p, hsa-miR-4750-5p, hsa-miR-4751, hsa-miR-4753-3p, hsa-miR-4755-5p,
hsa-miR-4756-5p, hsa-miR-4757-5p, hsa-miR-4761-3p, hsa-miR-4763-3p, hsa-miR-4768-3p, hsa-miR-4768-5p, hsa-miR-4769-5p, hsa-miR-4770, hsa-miR-4771, hsa-miR-4772-3p, hsa-miR-4773, hsa-miR-4775, hsa-miR-4776-5p, hsa-miR-4777-3p, hsa-miR-4777-5p, hsa-miR-4779, hsa-miR-4781-3p, hsa-miR-4782-3p, hsa-miR-4784, hsa-miR-4786-3p, hsa-miR-4786-5p, hsa-miR-4789-5p, hsa-miR-4793-3p, hsa-miR-4793-5p, hsa-miR-4796-3p,
hsa-miR-4797-3p, hsa-miR-4797-5p, hsa-miR-4799-3p, hsa-miR-4801, hsa-miR-4802-5p, hsa-miR-4803, hsa-miR-483-5p, hsa-miR-484, hsa-miR-485-3p, hsa-miR-485-5p, hsa-miR-486-3p, hsa-miR-488-3p, hsa-miR-491-3p, hsa-miR-493-3p, hsa-miR-493-5p, hsa-miR-494-3p, hsa-miR-497-3p, hsa-miR-497-5p, hsa-miR-5000-5p, hsa-miR-5001-3p, hsa-miR-5001-5p, hsa-miR-5002-3p, hsa-miR-5002-5p, hsa-miR-5003-3p, hsa-miR-5004-5p,
hsa-miR-5006-3p, hsa-miR-5007-3p, hsa-miR-500a-5p, hsa-miR-501-3p, hsa-miR-501-5p, hsa-miR-5010-3p, hsa-miR-5010-5p, hsa-miR-5011-5p, hsa-miR-502-3p, hsa-miR-503-3p, hsa-miR-504-3p, hsa-miR-5047, hsa-miR-505-5p, hsa-miR-506-3p, hsa-miR-506-5p, hsa-miR-508-3p, hsa-miR-508-5p, hsa-miR-5087, hsa-miR-5089-5p, hsa-miR-509-3-5p, hsa-miR-5093, hsa-miR-5094, hsa-miR-510-3p, hsa-miR-5100, hsa-miR-511-3p,
hsa-miR-513b-5p, hsa-miR-513c-5p, hsa-miR-514b-5p, hsa-miR-515-5p, hsa-miR-517a-3p, hsa-miR-517b-3p, hsa-miR-517c-3p, hsa-miR-5186, hsa-miR-5189-3p, hsa-miR-5190, hsa-miR-5192, hsa-miR-5194, hsa-miR-5196-3p, hsa-miR-5196-5p, hsa-miR-5197-3p, hsa-miR-519a-3p, hsa-miR-519b-3p, hsa-miR-519c-3p, hsa-miR-519d-3p, hsa-miR-519d-5p, hsa-miR-519e-5p, hsa-miR-520a-3p, hsa-miR-520a-5p, hsa-miR-520b-3p, hsa-miR-520c-3p,
hsa-miR-520d-3p, hsa-miR-520e-3p, hsa-miR-520f-3p, hsa-miR-522-3p, hsa-miR-525-5p, hsa-miR-526b-3p, hsa-miR-539-5p, hsa-miR-541-3p, hsa-miR-543, hsa-miR-544a, hsa-miR-545-5p, hsa-miR-548a-3p, hsa-miR-548a-5p, hsa-miR-548aa, hsa-miR-548ab, hsa-miR-548ac, hsa-miR-548ad-5p, hsa-miR-548ae-3p, hsa-miR-548ae-5p, hsa-miR-548ah-3p, hsa-miR-548ah-5p, hsa-miR-548aj-3p, hsa-miR-548ak, hsa-miR-548am-3p, hsa-miR-548am-5p,
hsa-miR-548an, hsa-miR-548ap-3p, hsa-miR-548ap-5p, hsa-miR-548aq-3p, hsa-miR-548aq-5p, hsa-miR-548ar-3p, hsa-miR-548ar-5p, hsa-miR-548as-3p, hsa-miR-548as-5p, hsa-miR-548at-5p, hsa-miR-548au-5p, hsa-miR-548av-3p, hsa-miR-548av-5p, hsa-miR-548ay-5p, hsa-miR-548az-3p, hsa-miR-548az-5p, hsa-miR-548b-3p, hsa-miR-548b-5p, hsa-miR-548bb-3p, hsa-miR-548bb-5p, hsa-miR-548c-3p, hsa-miR-548c-5p, hsa-miR-548d-3p, hsa-miR-548d-5p, hsa-miR-548e-3p,
hsa-miR-548f-3p, hsa-miR-548g-3p, hsa-miR-548h-3p, hsa-miR-548h-5p, hsa-miR-548i, hsa-miR-548j-3p, hsa-miR-548j-5p, hsa-miR-548k, hsa-miR-548l, hsa-miR-548m, hsa-miR-548n, hsa-miR-548o-5p, hsa-miR-548s, hsa-miR-548t-3p, hsa-miR-548t-5p, hsa-miR-548u, hsa-miR-548v, hsa-miR-548w, hsa-miR-548x-3p, hsa-miR-548y, hsa-miR-548z, hsa-miR-550a-3-5p, hsa-miR-550a-3p, hsa-miR-550a-5p, hsa-miR-550b-3p,
hsa-miR-551b-5p, hsa-miR-552-3p, hsa-miR-555, hsa-miR-556-5p, hsa-miR-5571-3p, hsa-miR-5571-5p, hsa-miR-5579-5p, hsa-miR-558, hsa-miR-5580-3p, hsa-miR-5581-3p, hsa-miR-5582-5p, hsa-miR-5583-3p, hsa-miR-5588-3p, hsa-miR-5588-5p, hsa-miR-5589-5p, hsa-miR-559, hsa-miR-5591-5p, hsa-miR-562, hsa-miR-563, hsa-miR-567, hsa-miR-568, hsa-miR-5680, hsa-miR-5681a, hsa-miR-5683, hsa-miR-5689,
hsa-miR-569, hsa-miR-5690, hsa-miR-5691, hsa-miR-5692a, hsa-miR-5693, hsa-miR-5694, hsa-miR-5695, hsa-miR-5697, hsa-miR-5698, hsa-miR-5701, hsa-miR-5703, hsa-miR-574-3p, hsa-miR-577, hsa-miR-578, hsa-miR-5787, hsa-miR-580-5p, hsa-miR-581, hsa-miR-584-3p, hsa-miR-584-5p, hsa-miR-586, hsa-miR-587, hsa-miR-588, hsa-miR-590-3p, hsa-miR-590-5p, hsa-miR-593-5p,
hsa-miR-597-3p, hsa-miR-603, hsa-miR-605-3p, hsa-miR-605-5p, hsa-miR-606, hsa-miR-6072, hsa-miR-6073, hsa-miR-6076, hsa-miR-6077, hsa-miR-6079, hsa-miR-6081, hsa-miR-6083, hsa-miR-6085, hsa-miR-6086, hsa-miR-6088, hsa-miR-6090, hsa-miR-6131, hsa-miR-6134, hsa-miR-615-3p, hsa-miR-615-5p, hsa-miR-616-3p, hsa-miR-616-5p, hsa-miR-6165, hsa-miR-619-5p, hsa-miR-620,
hsa-miR-623, hsa-miR-624-3p, hsa-miR-627-3p, hsa-miR-629-5p, hsa-miR-636, hsa-miR-638, hsa-miR-639, hsa-miR-642a-3p, hsa-miR-642b-3p, hsa-miR-643, hsa-miR-650, hsa-miR-6501-5p, hsa-miR-6505-3p, hsa-miR-6505-5p, hsa-miR-6506-5p, hsa-miR-6507-5p, hsa-miR-6509-5p, hsa-miR-651-3p, hsa-miR-6510-5p, hsa-miR-6511a-5p, hsa-miR-6512-3p, hsa-miR-6513-3p, hsa-miR-6513-5p, hsa-miR-6514-3p, hsa-miR-6514-5p,
hsa-miR-6515-5p, hsa-miR-6516-5p, hsa-miR-653-5p, hsa-miR-654-5p, hsa-miR-655-5p, hsa-miR-657, hsa-miR-658, hsa-miR-659-5p, hsa-miR-660-3p, hsa-miR-661, hsa-miR-665, hsa-miR-668-3p, hsa-miR-670-5p, hsa-miR-671-5p, hsa-miR-6715b-5p, hsa-miR-6720-5p, hsa-miR-6724-5p, hsa-miR-6726-5p, hsa-miR-6727-3p, hsa-miR-6728-5p, hsa-miR-6729-3p, hsa-miR-6730-3p, hsa-miR-6730-5p, hsa-miR-6731-5p, hsa-miR-6732-3p,
hsa-miR-6732-5p, hsa-miR-6734-5p, hsa-miR-6735-5p, hsa-miR-6736-3p, hsa-miR-6736-5p, hsa-miR-6738-5p, hsa-miR-6740-3p, hsa-miR-6741-5p, hsa-miR-6742-3p, hsa-miR-6742-5p, hsa-miR-6744-3p, hsa-miR-6744-5p, hsa-miR-6745, hsa-miR-6746-5p, hsa-miR-6747-3p, hsa-miR-6748-5p, hsa-miR-675-3p, hsa-miR-675-5p, hsa-miR-6751-5p, hsa-miR-6752-3p, hsa-miR-6752-5p, hsa-miR-6754-5p, hsa-miR-6756-5p, hsa-miR-6758-3p, hsa-miR-6758-5p,
hsa-miR-6759-5p, hsa-miR-6761-3p, hsa-miR-6762-5p, hsa-miR-6764-3p, hsa-miR-6764-5p, hsa-miR-6765-5p, hsa-miR-6766-3p, hsa-miR-6766-5p, hsa-miR-6769a-5p, hsa-miR-6769b-3p, hsa-miR-6769b-5p, hsa-miR-6770-5p, hsa-miR-6771-3p, hsa-miR-6771-5p, hsa-miR-6773-5p, hsa-miR-6776-3p, hsa-miR-6778-3p, hsa-miR-6778-5p, hsa-miR-6779-5p, hsa-miR-6780a-5p, hsa-miR-6780b-5p, hsa-miR-6781-3p, hsa-miR-6782-5p, hsa-miR-6783-3p, hsa-miR-6783-5p,
hsa-miR-6785-5p, hsa-miR-6787-3p, hsa-miR-6788-5p, hsa-miR-6789-5p, hsa-miR-6791-3p, hsa-miR-6793-5p, hsa-miR-6794-3p, hsa-miR-6794-5p, hsa-miR-6795-5p, hsa-miR-6796-5p, hsa-miR-6797-3p, hsa-miR-6797-5p, hsa-miR-6799-5p, hsa-miR-6800-3p, hsa-miR-6801-3p, hsa-miR-6803-5p, hsa-miR-6804-5p, hsa-miR-6805-3p, hsa-miR-6805-5p, hsa-miR-6806-5p, hsa-miR-6807-3p, hsa-miR-6807-5p, hsa-miR-6808-5p, hsa-miR-6809-3p, hsa-miR-6810-3p,
hsa-miR-6811-3p, hsa-miR-6813-5p, hsa-miR-6814-5p, hsa-miR-6816-3p, hsa-miR-6817-3p, hsa-miR-6819-3p, hsa-miR-6821-3p, hsa-miR-6823-5p, hsa-miR-6824-5p, hsa-miR-6825-3p, hsa-miR-6825-5p, hsa-miR-6827-3p, hsa-miR-6827-5p, hsa-miR-6828-5p, hsa-miR-6829-3p, hsa-miR-6831-3p, hsa-miR-6832-3p, hsa-miR-6832-5p, hsa-miR-6833-3p, hsa-miR-6833-5p, hsa-miR-6835-3p, hsa-miR-6835-5p, hsa-miR-6836-3p, hsa-miR-6837-5p, hsa-miR-6838-3p,
hsa-miR-6838-5p, hsa-miR-6839-3p, hsa-miR-6840-3p, hsa-miR-6842-5p, hsa-miR-6843-3p, hsa-miR-6845-3p, hsa-miR-6845-5p, hsa-miR-6846-3p, hsa-miR-6846-5p, hsa-miR-6847-3p, hsa-miR-6847-5p, hsa-miR-6848-3p, hsa-miR-6848-5p, hsa-miR-6849-3p, hsa-miR-6849-5p, hsa-miR-6851-5p, hsa-miR-6852-3p, hsa-miR-6852-5p, hsa-miR-6856-5p, hsa-miR-6858-3p, hsa-miR-6858-5p, hsa-miR-6859-3p, hsa-miR-6859-5p, hsa-miR-6861-3p, hsa-miR-6861-5p,
hsa-miR-6864-3p, hsa-miR-6866-5p, hsa-miR-6867-3p, hsa-miR-6868-3p, hsa-miR-6868-5p, hsa-miR-6870-5p, hsa-miR-6871-5p, hsa-miR-6872-3p, hsa-miR-6873-3p, hsa-miR-6877-3p, hsa-miR-6878-5p, hsa-miR-6879-5p, hsa-miR-6881-5p, hsa-miR-6883-3p, hsa-miR-6883-5p, hsa-miR-6884-5p, hsa-miR-6885-3p, hsa-miR-6887-3p, hsa-miR-6887-5p, hsa-miR-6888-3p, hsa-miR-6890-3p, hsa-miR-6890-5p, hsa-miR-6891-3p, hsa-miR-6891-5p, hsa-miR-6893-3p,
hsa-miR-6893-5p, hsa-miR-6894-3p, hsa-miR-6894-5p, hsa-miR-6895-3p, hsa-miR-7-5p, hsa-miR-7106-5p, hsa-miR-7110-3p, hsa-miR-7110-5p, hsa-miR-7111-5p, hsa-miR-7113-3p, hsa-miR-7114-3p, hsa-miR-7150, hsa-miR-7154-3p, hsa-miR-7154-5p, hsa-miR-7157-5p, hsa-miR-7158-3p, hsa-miR-7159-3p, hsa-miR-7160-5p, hsa-miR-7161-5p, hsa-miR-7162-3p, hsa-miR-744-3p, hsa-miR-744-5p, hsa-miR-758-5p, hsa-miR-761, hsa-miR-762,
hsa-miR-765, hsa-miR-766-3p, hsa-miR-767-3p, hsa-miR-767-5p, hsa-miR-769-3p, hsa-miR-769-5p, hsa-miR-7703, hsa-miR-7704, hsa-miR-7843-5p, hsa-miR-7844-5p, hsa-miR-7846-3p, hsa-miR-7847-3p, hsa-miR-7850-5p, hsa-miR-7853-5p, hsa-miR-7854-3p, hsa-miR-7855-5p, hsa-miR-7856-5p, hsa-miR-7975, hsa-miR-7977, hsa-miR-8054, hsa-miR-8055, hsa-miR-8062, hsa-miR-8064, hsa-miR-8066, hsa-miR-8068,
hsa-miR-8075, hsa-miR-8077, hsa-miR-8080, hsa-miR-8082, hsa-miR-8085, hsa-miR-8485, hsa-miR-873-5p, hsa-miR-874-3p, hsa-miR-874-5p, hsa-miR-876-3p, hsa-miR-876-5p, hsa-miR-877-3p, hsa-miR-877-5p, hsa-miR-885-5p, hsa-miR-887-5p, hsa-miR-888-3p, hsa-miR-892a, hsa-miR-9-3p, hsa-miR-9-5p, hsa-miR-920, hsa-miR-921, hsa-miR-922, hsa-miR-924, hsa-miR-92a-1-5p, hsa-miR-92a-2-5p,
hsa-miR-92a-3p, hsa-miR-92b-3p, hsa-miR-93-3p, hsa-miR-93-5p, hsa-miR-939-3p, hsa-miR-939-5p, hsa-miR-940, hsa-miR-941, hsa-miR-942-3p, hsa-miR-942-5p, hsa-miR-943, hsa-miR-944, hsa-miR-98-3p, hsa-miR-98-5p, hsa-miR-99a-5p
